Disease: Glomerulocystic kidney disease
Species: Homo sapiens
Database: DisGeNET, all sources
UMLS: C4020705
Class: Disease or Syndrome

Score below 0.1, mostly text-mined (11):
UMOD, HNF1B, MUC1, SEC61A1, COL4A3, COL4A4, GLI2, KCNJ1, PKD2, TAFAZZIN, GLIS3
